# L-ascorbic acid metabolic process (GO:0019852)

Organism: Rattus norvegicus
Source: miEAA, GO Annotations indirect mature

microRNAs (1):
- rno-miR-1-3p
